Set: UTP6
Organism: Saccharomyces cerevisiae
Source: YeastEnrichr library PPI Hubs BioGRID 2018
Set type: interaction partners of the named gene

Genes (60):
- SNR17A (ncRNA)
- RDN37-1 (miscRNA)
- PPZ2 (salt homeostasis regulator)
- MRD1 (RNA-binding ribosome biosynthesis protein MRD1)
- MPT5 (Mpt5p)
- EMG1 (18S rRNA pseudouridine methyltransferase)
- UTP7 (Utp7p)
- NOP1 (rRNA methyltransferase NOP1)
- BMS1 (GTPase BMS1)
- UTP9 (Utp9p)
- RRP5 (Rrp5p)
- UTP18 (Utp18p)
- RPP0 (60S ribosomal protein uL10 RPP0)
- DHH1 (DExD/H-box ATP-dependent RNA helicase DHH1)
- KRE33 (ribosome biosynthesis protein KRE33)
- UTP22 (rRNA-processing protein UTP22)
- SOF1 (rRNA-processing protein SOF1)
- ENP2 (ribosome biosynthesis protein ENP2)
- NOP9 (RNA-binding RNA processing protein NOP9)
- UTP21 (rRNA-processing protein UTP21)
- CCR4 (CCR4-NOT core exoribonuclease subunit CCR4)
- UTP15 (snoRNA-binding rRNA-processing protein UTP15)
- UTP20 (Utp20p)
- SAS10 (rRNA-processing protein SAS10)
- KRR1 (ribosome biosynthesis protein KRR1)
- NMD2 (Nmd2p)
- UTP4 (small subunit rRNA maturation protein UTP4)
- RRP9 (ribosomal RNA-processing protein RRP9)
- YPP1 (Ypp1p)
- RPS1A (40S ribosomal protein eS1 RPS1A)
- NAN1 (Nan1p)
- RPF2 (rRNA-binding ribosome biosynthesis protein RPF2)
- ROK1 (RNA-dependent ATPase ROK1)
- UTP6 (snoRNA-binding rRNA-processing protein UTP6)
- TIF5 (translation initiation factor eIF5)
- RPS8A (40S ribosomal protein eS8 RPS8A)
- UTP13 (U3 snoRNA-associated protein UTP13)
- SNR17B (ncRNA)
- SSB2 (Hsp70 family ATPase SSB2)
- PXR1 (telomerase inhibitor)
- NOP58 (RNA-processing protein NOP58)
- YRA1 (RNA-binding protein YRA1)
- RPS8B (40S ribosomal protein eS8 RPS8B)
- MMS22 (Mms22p)
- DIP2 (snoRNA-binding rRNA-processing protein DIP2)
- CRM1 (exportin CRM1)
- IMP3 (snoRNA-binding rRNA-processing protein IMP3)
- NOC4 (ribosome biosynthesis protein NOC4)
- ULP2 (SUMO protease ULP2)
- TFC3 (transcription factor TFIIIC subunit TFC3)
- HSV2 (phosphatidylinositol-3,5-bisphosphate binding protein HSV2)
- PWP2 (snoRNA-binding rRNA-processing protein PWP2)
- RVS167 (amphiphysin)
- MPP10 (rRNA-processing protein MPP10)
- ENP1 (snoRNA-binding rRNA-processing protein ENP1)
- UTP8 (Utp8p)
- UTP10 (snoRNA-binding rRNA-processing protein UTP10)
- PUF2 (Puf2p)
- PUF3 (mRNA-binding protein PUF3)
- SSA3 (Hsp70 family ATPase SSA3)
